IMP dehydrogenase activity
Macaca mulatta, Gene Ontology annotations

Catalysis of the reaction: inosine 5'-phosphate + NAD+ + H2O = xanthosine 5'-phosphate + NADH + H+.

Identifier: GO:0003938
Parent terms: is a oxidoreductase activity, acting on the CH-OH group of donors, NAD or NADP as acceptor
Aspect: molecular function
Evidence codes: IBA biological aspect of ancestor; IEA electronic annotation

Genes annotated directly (3):
- IMPDH2 (inosine monophosphate dehydrogenase 2): enables, IEA; IBA
- LOC698764 (inosine-5'-monophosphate dehydrogenase 1): enables, IBA; IEA
- IMPDH1 (inosine monophosphate dehydrogenase 1): enables, IEA; IBA
